Relations of Homo sapiens LRRC4B in curated interaction databases, through Pathway Commons

LRRC4B interacts with KLRG2 (IntAct/BioGRID) [PMID 28514442, 33961781]; KRAS (BioGRID) [PMID 34079125]; LGALS1 (BioGRID) [PMID 33961781]; LGALS8 (IntAct/BioGRID) [PMID 28514442, 33961781]; LRRC4C (IntAct/BioGRID) [PMID 28514442, 33961781]; MX1 (BioGRID) [PMID 25447205]; PRKN (BioGRID) [PMID 35256949]; RYK (BioGRID) [PMID 33961781]; SNTG1 (BioGRID) [PMID 33961781]; TAFA4 (IntAct/BioGRID) [PMID 28514442, 33961781]; TAFA5 (BioGRID) [PMID 33961781]; TNFRSF10C (BioGRID) [PMID 33961781]; TRIM67 (BioGRID) [PMID 36215168].